Organism: Homo sapiens
Source: miEAA, miRTarBase mature

microRNAs (10):
hsa-miR-6859-3p hsa-miR-5196-3p hsa-let-7a-5p hsa-miR-6881-3p hsa-miR-26b-5p hsa-miR-2392 hsa-miR-877-3p hsa-miR-4751 hsa-miR-1265 hsa-miR-615-3p

microRNA set: GADD45GIP1
